Organism: Mus musculus
Source: Alliance of Genome Resources curated wild-type expression
Aspect: anatomical structure

Genes expressed here (4):
- Calca (calcitonin/calcitonin-related polypeptide, alpha): (TS28, immunohistochemistry); (TS28, immunohistochemistry) PMID:25968320; 1 more
- Nefh (neurofilament, heavy polypeptide): (TS26, immunohistochemistry); (TS24, immunohistochemistry)
- Nos1 (nitric oxide synthase 1, neuronal): (TS26, immunohistochemistry)
- Uchl1 (ubiquitin carboxy-terminal hydrolase L1): (TS26, immunohistochemistry); (TS28, immunohistochemistry)

Structure: nerve of urothelium of bladder
Identifier: EMAPA:36343
Parent terms: part of urothelium of bladder; part of nerve of bladder
